photoreceptor inner segment membrane
Macaca mulatta, Gene Ontology annotations

The membrane surrounding the inner segment of a vertebrate photoreceptor. The photoreceptor inner segment contains mitochondria, ribosomes and membranes where opsin molecules are assembled and passed to be part of the outer segment discs.

Identifier: GO:0060342
Parent terms: is a plasma membrane region; part of photoreceptor inner segment
Aspect: cellular component
Evidence codes: IEA electronic annotation

Genes annotated directly (1):
- RHO (rhodopsin): located in, IEA
